Disease: alcoholic neuropathy
Species: Danio rerio
Database: Alliance of Genome Resources disease annotations
Description: A condition where damage to the peripheral nervous system (including the peripheral elements of the autonomic nervous system) is associated with chronic ingestion of alcoholic beverages. The disorder may be caused by a direct effect of alcohol, an associated nutritional deficiency, or a combination of factors. Clinical manifestations include variable degrees of weakness; ATROPHY; PARESTHESIAS; pain; loss of reflexes; sensory loss; diaphoresis; and postural hypotension. (From Arch Neurol 1995;52(1):45-51; Adams et al., Principles of Neurology, 6th ed, p1146)
Identifier: DOID:14183
Synonyms: alcoholic axonal neuropathies; Alcoholic Axonal Neuropathy; Alcoholic Neuropathies; Alcoholic Polyneuritides; Alcoholic Polyneuritis; Alcoholic Polyneuropathies
Parent terms: is a polyneuropathy; is a inflammatory and toxic neuropathy; is a Alcohol-Induced Disorders, Nervous System
Evidence codes: IEA electronic annotation

Associated genes (8):
- grm5a (glutamate metabotropic receptor 5a): marker via orthology, IEA based on Grm5 (Rno)
- grm5b (glutamate metabotropic receptor 5b): marker via orthology, IEA based on Grm5 (Rno)
- igf1 (insulin like growth factor 1): marker via orthology, IEA based on Igf1 (Rno)
- igf1ra (insulin like growth factor 1a receptor): marker via orthology, IEA based on Igf1r (Rno)
- igf1rb (insulin like growth factor 1b receptor): marker via orthology, IEA based on Igf1r (Rno)
- igf2a (insulin like growth factor 2a): marker via orthology, IEA based on Igf2 (Rno)
- igf2b (insulin like growth factor 2b): marker via orthology, IEA based on Igf2 (Rno)
- nr3c1 (nuclear receptor subfamily 3, group C, member 1 (glucocorticoid receptor)): implicated via orthology, IEA based on Nr3c1 (Rno)
